Organism: Homo sapiens
Source: Harmonizome dataset DisGeNET Gene-Disease Associations
Set type: disease
Association: gene-disease associations curated from genetic association studies
Measurement: genetic association by data aggregation from genome-wide association and other genetic association studies

Genes (23):
LAMA5, STAT3, SELE, RAP1A, PRKAA1, EIF2AK2, ADAR, IFIH1, CXCR2, MAPKAPK2, ADRB3, PIK3CG, SATB1, PRKAA2, IL6, CD36, STAT1, NFATC2, LOC105371045, IFNG, FAT1, HIF1A, CCL4

Gene set: Tumour Inflammation
Link: https://www.disgenet.org/browser/0/1/0/C4324298
